periventricular nodular heterotopia
Rattus norvegicus, Rat Genome Database disease ontology annotations

A congenital nervous system abnormality characterized by non proper migration of neurons during the early development of the fetal brain.

Identifier: DOID:0050454
Synonyms: bilateral periventricular nodular heterotopia; BPNH; familial nodular heterotopia; familial nodular heterotopias; NHBP; Periventricular Heterotopia
Parent terms: is a congenital nervous system abnormality; is a Malformations of Cortical Development, Group II
Child terms with annotated genes: periventricular nodular heterotopia 8 (1); periventricular nodular heterotopia 9 (1); periventricular nodular heterotopia 6 (1); periventricular nodular heterotopia 7 (1); Periventricular Nodular Heterotopia 2 (4); Periventricular Nodular Heterotopia 5 (1); Periventricular Nodular Heterotopia 4 (1)
Evidence codes: IMP mutant phenotype; ISO sequence orthology; ISS sequence or structural similarity

Genes annotated directly (18):
- Ptpn11 (protein tyrosine phosphatase, non-receptor type 11): ISO from ClinVar PMID:11992261
- Nedd4l (NEDD4 like E3 ubiquitin protein ligase): ISO from CTD PMID:27694961
- Tex28 (testis expressed 28): ISO from ClinVar PMID:28492532
- Slc6a1 (solute carrier family 6 member 1): ISO from ClinVar PMID:28492532
- Snx27 (sorting nexin 27): ISO from ClinVar PMID:28492532
- Map1b (microtubule-associated protein 1B): ISO from ClinVar PMID:25741868
- Gnb1 (G protein subunit beta 1): ISO from ClinVar PMID:28492532
- Arfgef2 (ARF guanine nucleotide exchange factor 2): ISO from ClinVar
- Ermard (ER membrane-associated RNA degradation): ISO from CTD
- Srebf2 (sterol regulatory element binding transcription factor 2): ISO from ClinVar
- Flna (filamin A): IMP PMID:22076441; ISO from OMIM; ISO from ClinVar PMID:10480214; 6 more
- Cln3 (CLN3 lysosomal/endosomal transmembrane protein, battenin): ISO from ClinVar PMID:28492532
- Dhx15 (DEAH-box helicase 15): ISO from ClinVar PMID:25741868
- Bag6 (BAG cochaperone 6): ISO from ClinVar PMID:31474318
- Cpa6 (carboxypeptidase A6): ISO from ClinVar PMID:21922598
- Dchs1 (dachsous cadherin-related 1): ISO from ClinVar PMID:25741868
- Mecp2 (methyl CpG binding protein 2): ISO from ClinVar PMID:10480214
- Myo7a (myosin VIIA): ISO from ClinVar PMID:17361009

Further genes annotated to more specific terms (3):
- Fat4 (FAT atypical cadherin 4)
- Irs1 (insulin receptor substrate 1)
- Arf1 (ARF GTPase 1)
